Gene set: EW-22
Species: Homo sapiens
Database: Harmonizome dataset COSMIC Cell Line Gene Mutation Profiles
Set type: cell line
Association: gene-cell line associations by mutation of gene in cell line
Measurement: gene mutation by data aggregation

Genes (221):
FGFR3, HP, IGSF21, KCTD16, AGAP2, GFI1, TMEM147, PRB3, TLR5, CLECL1, ACTC1, FBXL6, SLC24A2, ENPEP, KLHL30, RAD21, PTPA, SNW1, PNPLA1, CHST6, DOCK8, MTRR, DTNBP1, LILRB4, MAP3K5,
PRPF40B, SACK1B, HOXA13, OBSCN, CIBAR2, DNAH3, BPI, CDH20, ZNF517, FCSK, ENO3, WFS1, SEC16A, CLCNKB, KIAA1671, RELN, TNXB, INPP5D, SSC4D, CYP17A1, DCHS2, CIC, CLCN1, MUC5B, AFG2B,
PCSK5, ZC3H11A, PLXND1, SMIM11P1, TMEM183A, RYR2, NOC4L, FOCAD, KHDC4, ZFP28, STAG2, THYN1, TLN1, ZNF418, CFI, ZNF629, SFSWAP, PIKFYVE, LINC02912, SP140, CHSY1, PCDH18, LPCAT4, ACMSD, NTN4,
PPP6R1, ABCB1, MCM3AP, SEZ6L2, ATF7, ZFP37, WDR76, YME1L1, EFHC2, DHX38, HYDIN, CENPQ, MYO5C, HS6ST3, ZNF605, OR6Q1, EDA2R, PSTPIP1, FAM90A20, AKAP9, DCTN5, RNF133, ABHD4, MEGF6, MAPRE2,
TYRP1, NEIL3, RGS16, TCP10L, OR8K1, PGAP1, MYO1C, FBXL4, RBM4, ZNF253, NCKIPSD, GBX2, KIF26A, ITPR1, BBS12, EHBP1, KMT5C, PPP6C, FN1, AOC3, ZP1, USP12, SNRPB2, ENC1, PDGFC,
ADCY1, MAP2, CENPE, PLXNA4, ELK4, RPTOR, MLXIP, HACD3, KIR3DL3, TMEM87A, ARHGAP30, TRAPPC4, TRIP11, CDHR1, CACNA1B, CRYZL1, HEATR5B, MYH9, ZDHHC3, TP53, TMEM203, ANKLE2, UBR4, CFAP58, NBPF12,
PUM3, RNF43, SLC25A41, AHDC1, GANC, CHD7, CCDC30, LILRB1, ATP2C2, KCTD18, HNRNPA1, IFT88, CHSY3, DLGAP2, MUC4, TRPM3, ZNF846, CUL5, PEX5, USP54, RAB3IP, LEKR1, DDX42, MUC5AC, EEF2K,
PHLPP1, LDHD, APOA5, PLCB2, ART3, RALGPS2, HERC2, NVL, SCAND3, RECQL4, MAB21L2, ZNF79, TM7SF3, SHANK2, MACO1, NCOR2, FREM2, ZNF609, MTMR11, MTM1, PIF1, ZNF486, ZNF729, ARHGAP21, MPZ,
TAAR6, GTF2IRD1, IGSF3, SNAPC4, FAT4, LRP1B, RAI14, ASCC3, ALB, NUCB1, TTN, KRT28, ADAR, CRACR2B, FOXN3, CXCL6, CC2D2A, SLFN5, REV3L, ST14, TOP3B
